abnormally abaxially mislocalized cardiac mesoderm
Xenopus laevis, Xenbase phenotype annotations

Abnormal(ly) mislocalized abaxially of cardiac mesoderm (Temporary definition).

Identifier: XPO:0115447

Genes whose perturbation gives this phenotype (1):
- tbx20.L (T-box 20 L homeolog): mRNA injection PMID:14550786
